Organism: Drosophila melanogaster
Source: FlyBase phenotype annotations (phenotypic class, or the anatomical structure affected)

Genes whose perturbation gives this phenotype (6):
- pnr (pannier): pnr<VX7> PMID:8807299; pnr<D4> PMID:8807299; pnr<Cam> PMID:8807299; 5 more
- Zw10 (Zeste-white 10): Zw10<5> PMID:4631596; Zw10<4> PMID:4631596
- dwg (deformed wings): dwg<7> PMID:4624778
- sc (scute): sc<M6> PMID:14704182
- rst (roughest): rst<5>; rst<4>
- Fas2 (Fasciclin 2): Fas2<EB112> (somatic clone) PMID:7479828; Fas2<EB112> PMID:7479828

Phenotype: vertical bristle 1
Anterior-most vertical bristle (Eichler et al., 2024). It is a large bristle that curves inwards (Eichler et al., 2024).
Identifier: FBbt:00004122
Synonyms: anterior vertical bristle; inner vertical bristle; Vt 1 bristle; vti bristle
Parent terms: is a vertical bristle
